Organism: Mus musculus
Source: Alliance of Genome Resources disease annotations
Evidence codes: IEA electronic annotation

Associated genes (9):
- Ifng (interferon gamma): marker via orthology, IEA based on IFNG (Hsa)
- H2-Aa (histocompatibility 2, class II antigen A, alpha): implicated via orthology, IEA based on HLA-DQA1 (Hsa)
- Stat4 (signal transducer and activator of transcription 4): implicated via orthology, IEA based on STAT4 (Hsa)
- Tnf (tumor necrosis factor): marker via orthology, IEA based on TNF (Hsa)
- H2-Eb1 (histocompatibility 2, class II antigen E beta): implicated via orthology, IEA based on HLA-DRB1 (Hsa)
- Itgb2l (integrin beta 2-like): marker via orthology, IEA based on ITGB2 (Hsa)
- H2-Ab1 (histocompatibility 2, class II antigen A, beta 1): implicated via orthology, IEA based on HLA-DQB1 (Hsa)
- H2-Eb2 (histocompatibility 2, class II antigen E beta2): implicated via orthology, IEA based on HLA-DRB1 (Hsa)
- Itgb2 (integrin beta 2): marker via orthology, IEA based on ITGB2 (Hsa)

Disease: Vogt-Koyanagi-Harada disease
An autoimmune disease that is caused by T helper cell mediated autoimmune attack of melanocytes resulting in inflammation of the inside of the eye, whitening of hair, skin pigment loss, and meningitis.
Identifier: DOID:12297
Synonyms: Harada's disease; uveomeningoencephalitic syndrome; uveomeningoencephalitides; Uveomeningoencephalitis; VKH Syndrome; VKH Syndrome (Vogt Koyanagi Harada)
Parent terms: is a autoimmune disease of skin and connective tissue; is a uveitis; is a syndrome; is a autoimmune disease of the nervous system
